ZFP42 18358816 ChIP-ChIP MESCs Mouse
Mus musculus, Enrichr library ChEA 2022

Study: PMID:18358816
Set type: target genes near binding peaks of a transcription factor in ChIP experiments
Resource: https://maayanlab.cloud/chea3/

Genes (1013):
Aasdhppt, Abce1, Abcg2, Abhd14a, Acadm, Acads, Acadsb, Acd, Aco2, Acp6, Actg1, Actr6, Acyp2, Adamts4, Adar, Adhfe1, Adprh, Adrb2, Adsl, Afmid, Agpat1, Ahctf1, Ahi1, Akap3, Akap8,
Akap8l, Akt1s1, Aldh2, Aldh3a2, Alg3, Alg8, Alg9, Alkbh3, Alkbh8, Amdhd2, Amfr, Anapc10, Angel2, Ankmy2, Ankrd13c, Ankrd16, Ankrd37, Ankrd39, Ankrd52, Anp32a, Anp32b, Aox1, Ap2b1, Ap2m1, Ap3d1,
Ap4m1, Apc, Hap1, Apip, Apoa2, Apobec1, Apoc1, Aqp3, Aqp9, Arf6, Arhgap12, Arhgef7, Arih2, Arl2, Arl6, Arl5c, Armc5, Armc6, Armc8, Armcx2, Ash2l, Ass1, Atf3, Atf4, Atg4d,
Atg7, Atp1b1, Atp2c1, Atp6v0b, Atp6v0c, Atp8a1, Atp9a, Atpaf1, Atxn7, Aurka, Avpi1, Avpr1b, B3galt4, B3galt6, B3gnt2, B4galnt1, B4galt2, B4galt3, Baiap2, Banp, Basp1, Bax, Bcam, Bcar1, Bcas2,
Bcat2, Bccip, Bckdha, Bivm, Blzf1, Bok, Bpgm, Brd2, Brd8, Brsk1, Bscl2, Btn2a2, Bzw2, Cad, Cadps2, Calb2, Camk2n1, Capn2, Cbx3, Cbx5, Ccar1, Ccdc116, Ccdc12, Ccdc124, Ccdc125,
Ccdc77, Ccdc97, Cchcr1, Ccnl1, Ccnt2, Cct6a, Cct6b, Cd2bp2, Cd37, Cd3e, Cd68, Cd80, Cdc14b, Cdc23, Cdk4, Cdk5rap2, Cdkl3, Cds2, Cebpz, Cenpl, Cenpp, Cetn3, Chchd1, Chrne, Cirbp,
Ckb, Clk1, Clk2, Clk4, Clpb, Clta, Cmtm1, Ccr4, Cnot6, Cntd1, Cog4, Cog8, Col1a2, Col4a2, Commd4, Commd9, Copa, Cops2, Cops3, Cops5, Cops6, Coq6, Coro2b, Coro7, Cpeb4, Cradd,
Crat, Creg1, Creg2, Cripto, Crkl, Crls1, Cryl1, Csnk1a1, Cstf1, Cstf3, Ctbp2, Cuedc2, Cul7, Cwf19l2, Cyb561d2, Cyp27b1, Dact2, Dag1, Dalrd3, Dars2, Daxx, Dbi, Dbr1, Dbt, Dctn6,
Dcun1d5, Ddr2, Ddx17, Ddx19b, Ddx25, Ddx3y, Ddx5, Ddx54, Deaf1, Dedd, Dgka, Dhdh, Dhps, Dhx15, Dhx35, Dido1, Dkk3, Dleu7, Dll1, Dnaja3, Dnajb5, Dnajc1, Dnajc15, Dnajc5, Dnajc7,
Dnajc8, Dock4, Dohh, Donson, Dpagt1, Dpm1, Drc8, Dtl, Dtx3l, Dus3l, Dusp12, Dusp3, Dync2h1, E2f3, E2f4, Ecel1, Ech1, Eef1a1, Eef1b2, Efhd2, Efs, Eid1, Eif2b4, Eif2d, Eif4a1,
Eif4a2, Eif4g2, Eif5, Elavl2, Elk4, Emg1, Emilin1, Emp2, Enah, Eno1, Ensa, Entpd6, Epas1, Epc1, Epha4, Eral1, Ercc1, Erh, Ets1, Etv1, Etv4, Etv5, Evc, Evc2, Evx1,
Ewsr1, Exosc1, Exosc2, Exosc3, Exosc5, Eya1, Fads2, Fahd1, Fancl, Fastkd2, Fbxl19, Fbxl22, Fbxo16, Fbxo2, Fbxo36, Fbxo38, Fbxo44, Fbxo6, Fbxo9, Fem1a, Fem1c, Fgb, Fnbp4, Folr1, Foxe1,
Fpgs, Frs2, Frs3, Ftsj3, Fyco1, Rufy3, Fzd7, Fzr1, Gaa, Gabpb2, Gad1, Gad2, Galk2, Gart, Gbf1, Gcnt2, Gdf3, Gemin6, Gga2, Gga3, Glb1, Glis3, Gna11, Gna13, Gnai3, Gnas,
Gnb1l, Gng3, Gnl3l, Gnpat, Gpa33, Gpbp1l1, Gpd1l, Gpr152, Gpr176, Gpr180, Gps1, Gria2, Grik5, Grpel1, Grsf1, Grwd1, Gsg1, Gsta4, Gsto2, Gstt2, Gtf2f1, Gtf2f2, Gtf3c2, Gtpbp10, Hadha,
Hadhb, Hagh, Hcfc1, Hcn3, Hdgf, Hdhd2, Hdlbp, Helb, Hes1, Hes5, Hexim1, Hexim2, Hibch, Hic2, Hif1an, Hint2, Hint3, Hipk1, Hira, Hmbox1, Hmga2, Hmgb2, Hmmr, Hoxa1, Hoxa2,
Hoxa7, Hoxb5, Hoxb6, Hoxd11, Hoxd12, Hoxd13, Hoxd4, Hoxd8, Hrh3, Hspa4, Hspb1, Hyal1, Hyal2, Idua, Ifit2, Ifitm2, Ifitm5, Ifngr2, Ift80, Igsf8, Ik, Ikzf5, Il17b, Il1rl2, Il25,
Imp4, Ina, Ing4, Insig1, Ints3, Ints5, Ints7, Ipo9, Ippk, Iqce, Iqcg, Itfg1, Itm2b, Ivd, Jakmip1, Jam2, Kbtbd3, Kcna5, Kcnd2, Kcnj14, Kctd11, Kctd3, Kif11, Kif17, Kif1b,
Kif20a, Kif21b, Kif5b, Kirrel3, Klc4, Klf16, Klf9, Klk10, Kmo, Kpna6, Krt86, L3mbtl2, Lactb2, Lars2, Lcn2, Ldhd, Lemd2, Lenep, Lman2, Lmln, Lpxn, Lrrc2, Lrrc27, Lrrc41, Lrrn2,
Lrsam1, Lsm14a, Luc7l, Luc7l2, Ly6g6d, Lyrm2, Man1a2, Maoa, Map3k14, Gck, Mapk15, Mark2, Mastl, Matr3, Mc1r, Mcl1, Mcm4, Mcm5, Mcm7, Mdh1b, Med19, Med25, Metap2, Mettl1, Mfng,
Mif4gd, Mkks, Mkln1, Mkrn1, Mlc1, Mlf2, Mllt6, Mmp25, Moap1, Mog, Morf4l1, Mov10l1, Mpdu1, Mpzl1, Mrpl1, Mrpl15, Mrpl17, Mrpl2, Mrpl24, Mrpl33, Mrpl37, Mrpl40, Mrpl43, Mrpl46, Mrpl47,
Mrpl48, Mrpl50, Mrpl51, Mrps11, Mrps18a, Mrps18b, Mrps21, Mrps27, Mrps30, Mrps35, Mrps7, Mrps9, Msc, Msh6, Msx2, Mtdh, Mtf2, Mtfr1, Mtmr2, Mto1, Mtrf1, Mtss1, Mvp, Mybph, Myg1,
Myo1g, Myoz1, Naglu, Nap1l2, Nat10, Nat14, Ncapd2, Ncor1, Ncstn, Nde1, Ndrg3, Ndufa13, Ndufa2, Ndufa3, Ndufa6, Ndufa9, Ndufb5, Ndufb8, Ndufc1, Ndufs1, Ndufs2, Ndufs7, Ndufs8, Nedd4l, Neil2,
Nek2, Nek8, Nenf, Net1, Neurod2, Neurog2, Nfe2l2, Nfya, Nfyc, Nid2, Nip7, Nit1, Nkiras1, Nkiras2, Nme7, Nnat, Nolc1, Nos1, Notch1, Npc2, Nphp1, Npm1, Nptx2, Nr3c1, Nrarp,
Nrtn, Nsf, Nsfl1c, Nt5m, Ntn1, Nuak2, Nucb1, Nucks1, Nucleolin, Nudcd2, Nudcd3, Nudt21, Numa1, Nup188, Nup35, Nup50, Nusap1, Oas2, Ocel1, Odf2, Ogfod1, Oip5, Oscar, Ovgp1, Oxa1l,
Oxnad1, Oxt, P4hb, Pafah1b2, Pak4, Pank4, Paqr9, Pard3, Parp11, Parp9, Patz1, Pax6, Pbx1, Pbx3, Pcbp1, Pcbp4, Pccb, Pcdh17, Pcdha4, Pcdha5, Pcdhb12, Pcdhb13, Pcdhb14, Pcdhb2, Pcdhb3,
Pcdhb4, Pcdhga12, Pcdhga3, Pcdhga5, Pcdhga8, Pcdhga9, Pcdhgb1, Pcdhgb5, Pcdhgb6, Pcolce, Pdcd2l, Pdhx, Pebp1, Pef1, Pelo, Per2, Perp, Pex12, Pex19, Pfdn1, Pfdn2, Pfkfb2, Pgam1, Pggt1b, Phb2,
Phf12, Phf5a, Phf8, Phkb, Phpt1, Pigl, Pigt, Pigv, Pitx3, Pkia, Pla2g6, Plk4, Plod1, Plrg1, Pmf1, Pms2, Pnn, Pnpla2, Pnrc2, Pola1, Pold3, Rpa2, Polr2b, Pou5f1, Ppih,
Ppil2, Ppm1g, Ppm1j, Ppp1r10, Ppp1r11, Ppp1r15b, Ppp2r1a, Ppp2r1b, Prcc, Prdm1, Prkab1, Prkcsh, Prkdc, Prr11, Prr14, Prrg4, Psenen, Psma3, Psma6, Psmc5, Psmd1, Psmd8, Psph, Psrc1, Ptbp1,
Ptcd2, Ptch1, Pter, Ptges2, Ptgfrn, Ptma, Ptpn18, Ptprs, Pum2, Pus3, Qtrt1, R3hdm1, Rab24, Rab25, Rab34, Rab5a, Rabepk, Rad23a, Rad9b, Raf1, Ramp2, Ranbp3, Ranbp6, Rap2b, Rassf5,
Rassf7, Raver1, Rbak, Rbbp5, Rbbp9, Rbks, Rbm12b1, Rbm14, Rbm3, Rbm39, Rbm4, Rbm7, Rbmx, Rest, Rfng, Rfwd3, Rgs14, Rhbdd3, Rheb, Rhof, Rhov, Rmnd5b, Rnf121, Rnf135, Rnf168,
Rnf32, Rnf4, Rnf5, Rnmt, Rnpc3, Robo4, Rpap1, Rpgr, Rpl12, Rpl13a, Rpl15, Rpl23a, Rpl24, Rpl28, Rpl3, Rpl35a, Rpl36, Rpl39, Rpl4, Rpl5, Rpl7a, Rplp2, Rps11, Rps14, Rps17,
Rps18, Rps23, Rps27a, Rps6ka3, Rps9, Rrm1, Rrs1, Rsu1, Rtn1, Rtp4, Runx1, S100a13, Sacm1l, Sar1b, Sart3, Satb1, Scap, Scgb3a1, Scml2, Scnm1, Scrt1, Scube1, Scyl3, Sdf2, Sdf4,
Sdhb, Sec23b, Sec23ip, Sec24a, Sec24c, Sephs2, Sesn2, Sf3b3, Sfmbt2, Sfpq, Sftpd, Sfxn1, Sfxn3, Sgpl1, Sh3bp1, Sh3tc1, Sil1, Slc11a2, Slc18a3, Slc19a2, Slc20a1, Slc25a20, Slc25a36, Slc30a10, Slc30a3,
Slc35b1, Slc35f4, Slc37a2, Slc38a4, Slc39a11, Slc44a1, Slc5a11, Slc5a6, Slc6a15, Slfnl1, Slmap, Smad7, Smarcd2, Smc4, Smoc1, Snai3, Snapc3, Snapc5, Sncg, Snrpd1, Sntb2, Snx17, Acat2, Socs3, Son,
Sox17, Sox30, Sp1, Sp3, Sp9, Spag16, Spag8, Spats1, Spink4, Spred1, Spry2, Spsb1, Srrm2, Ssr2, St8sia3, Stag1, Stk16, Sugt1, Sumo2, Supt5, Supt6, Surf1, Surf2, Surf6, Susd2,
Synj2bp, Synpo2l, Taf12, Tbc1d17, Tbl1xr1, Tbrg1, Tbrg4, Tbxas1, Tceal1, Tceal8, Tcf19, Tcf4, Tcf7, Tcirg1, Tcof1, Tcp11, Tdrd6, Terf2ip, Tgds, Tgfbrap1, Th, Timm22, Tk1, Tle3, Tmco1,
Tmem109, Tmem126b, Tmem131, Tmem138, Tmem17, Tmem62, Tmem67, Tmem69, Tmem80, Tmem9, Tmprss7, Tnfaip8, Tnfaip8l2, Tnfsf4, Tollip, Tomm40l, Top2a, Topors, Trappc6b, Trim35, Trim39, Trim8, Trip12, Trit1, Trpv2,
Trub1, Tsnax, Tspyl1, Tspyl4, Tsr2, Tssk3, Tssk6, Ttc27, Ttc5, Ttll12, Ttll6, Tub, Tubal3, Tubb2a, Tubb3, Tulp2, Tyw2, U2af1, U2af1l4, Ubap2l, Ubb, Ube2b, Ube2l3, Ube2q1, Ubl7,
Ubn1, Ubqln4, Ubr1, Ubtd1, Ubtf, Ucp2, Ufc1, Unc13a, Uqcrb, Uqcrh, Usf1, Usp11, Usp21, Usp29, Usp38, Vbp1, Vma22, Vps16, Vps25, Vps29, Vps52, Wars2, Wasf3, Wbp11, Wdr35,
Wnt11, Wsb1, Wwc2, Xbp1, Xpa, Xpo1, Xrcc5, Ybx1, Ykt6, Yme1l1, Ywhae, Zar1, Zbed4, Zbtb37, Zbtb38, Zbtb40, Zbtb44, Zbtb6, Zc3hav1, Zcchc18, Zcchc3, Zcchc7, Zcwpw1, Zdhhc16, Zdhhc7,
Zfp62, Zfp64, Zfp91, Zfx, Zfyve26, Zmat2, Zmynd10, Znhit3, Zswim1, Zwilch, Zwint
